GO0005643 nuclear pore
Mus musculus, miEAA, miRWalk GO mature

microRNAs (16):
mmu-miR-124-3p, mmu-miR-149-5p, mmu-miR-15a-5p, mmu-miR-17-5p, mmu-miR-181a-5p, mmu-miR-19b-3p, mmu-miR-24-3p, mmu-miR-26a-5p, mmu-miR-297a-5p, mmu-miR-301b-3p, mmu-miR-324-3p, mmu-miR-34b-5p, mmu-miR-451a, mmu-miR-541-5p, mmu-miR-7b-5p, mmu-miR-9-5p
